Phenotype: gastric gland degeneration
Species: Mus musculus
Database: Mouse Genome Informatics, Mammalian Phenotype annotations of single-gene genotypes
Description: a retrogressive impairment of function or destruction of any of the branched tubular glands found in the mucosa of the fundus and body of the stomach which contain parietal cells that secrete hydrochloric acid and zymogenic cells that produce pepsin
Identifier: MP:0013568
Synonyms: fundic gland degeneration; fundus gland degeneration; gastric follicle degeneration; oxyntic gland degeneration; Wassmann gland degeneration
Parent terms: is a abnormal gastric gland morphology

Genes whose perturbation gives this phenotype (1):
- Sec23b (SEC23 homolog B, COPII coat complex component): Sec23b<Gt(AD0407)Wtsi>/Sec23b<Gt(AD0407)Wtsi> PMID:22745161; Sec23b<tm1a(EUCOMM)Wtsi>/Sec23b<tm1a(EUCOMM)Wtsi> PMID:22745161; Sec23b<tm1b(EUCOMM)Wtsi>/Sec23b<tm1b(EUCOMM)Wtsi> PMID:22745161
